Disease: Kearns-Sayre syndrome
Species: Caenorhabditis elegans
Database: Alliance of Genome Resources disease annotations
Description: A chronic progressive external ophthalmoplegia characterized by progressive external ophthalmoplegia, pigmentary retinopathy, and one or more of heart block, cerebellar ataxia, or a cerebrospinal fluid protein level above 100 mg/dl, that has material basis in deletion of mitochondrial DNA. Onset is before 20 years of age.
Identifier: DOID:12934
Synonyms: chronic progressive external ophthalmoplegia with myopathy; CPEO with myopathies; CPEO with myopathy; CPEO with ragged-red fibers; Kearn Sayre Mitochondrial Cytopathy; Kearns-Sayre Mitochondrial Cytopathy
Parent terms: is a cardiomyopathy; is a retinitis pigmentosa; is a chronic progressive external ophthalmoplegia; is a syndrome; is a Mitochondrial Cytopathy
Evidence codes: IEA electronic annotation

Associated genes (1):
- hmg-5 (HMG box-containing protein 5): implicated via orthology, IEA based on Tfam (Mmu)
